Organism: Homo sapiens
Source: Harmonizome dataset DGIdb Drug Targets 2026
Set type: drug
Association: protein-drug associations by data aggregation and curation
Measurement: association by data aggregation

Genes (25):
ADCYAP1, HSPB2, COMT, SLC10A1, CCN2, GRK4, BGLAP, PPARD, ADRB1, GFAP, HTR5A, ADRB2, GRK5, G6PD, BDNF, ADRB3, ABCB1, ADRA2C, CYP1A2, HTR1A, CYP2D6, CYP2C9, CYP3A4, CYP2C19, EHMT2

Set: PROPRANOLOL HYDROCHLORIDE
Link: https://dgidb.org/results?searchType=drug&searchTerms=PROPRANOLOL HYDROCHLORIDE
